Organism: Homo sapiens
Source: Harmonizome
SNP-phenotype associations curated by ClinVar users from various sources

Argininosuccinate lyase deficiency: ASL
Spinal muscular atrophy, type II: SMN1
Werner syndrome: WRN
  OMIM mapping confirmed by DO. [LS]. (Human Disease Ontology, DOID_5688)
Atrial septal defect 6: TLL1
Atelosteogenesis type 2: SLC26A2
  Atelosteogenesis II is a lethal perinatal bone dysplasia characterized by limb shortening, normal sized skull with cleft palate, hitchhiker thumbs, distinctive facial dysmorphism and radiographic skeletal features, caused by mutations in the diastrophic dysplasia sulfate transporter gene. (Orphanet Rare Disease Ontology, Orphanet_56304)
Hemophagocytic lymphohistiocytosis, familial, 4: STX11
Amyotrophic lateral sclerosis 18: PFN1
  A type of ALS caused_by mutation located_in PFN1 gene located_in chromosome 17. (Human Disease Ontology, DOID_0060209)
Pigmented nodular adrenocortical disease, primary, 2: PDE11A
Ceroid lipofuscinosis neuronal 6: CLN6, SMPD1
Carbohydrate-deficient glycoprotein syndrome type I: PMM2
Pontocerebellar hypoplasia type 4: TSEN54
  NT MGI. (Human Disease Ontology, DOID_0060273)
Factor X deficiency: F10
Spermatogenic failure 9: DPY19L2
Patterned dystrophy of retinal pigment epithelium: PRPH2
Combined oxidative phosphorylation deficiency 16: MRPL44
Multiple sulfatase deficiency: SUMF1
Immunodeficiency due to ficolin 3 deficiency: FCN3
Meacham syndrome: WT1
  Meacham syndrome is a multiple malformation syndrome characterized by congenital diaphragmatic abnormalities, genital defects and cardiac malformations. (Orphanet Rare Disease Ontology, Orphanet_3097)
Pachyonychia congenita type 2: KRT17
Spondyloepimetaphyseal dysplasia Strudwick type: COL2A1
  A spondyloepimetaphyseal dysplasia that has_material_basis_in mutations in the COL2A1 gene which results_in short stature and multiple skeletal abnormalities (lordosis, scoliosis, flattened vertebrae, pectus carinatum, coxa vara, clubfoot, and abnormal epiphyses or metaphyses). (Human Disease Ontology, DOID_0080028)
Spastic paraplegia 42, autosomal dominant: SLC33A1
Cd59 deficiency: CD59
Dilated cardiomyopathy 1EE: MYH6
FG syndrome: MED12
  An X-linked disease characterized by retardation, hyperactivity, hypotonia, broad thumbs, big first toes and a characteristic facial appearance including macrocephaly and has an X-linked recessive inheritance pattern. (Human Disease Ontology, DOID_14711)
Ceroid lipofuscinosis, neuronal, 13: CTSF
X-linked mental retardation with marfanoid habitus syndrome: MED12
Diabetes mellitus, permanent neonatal, with neurologic features: KCNJ11
Treacher collins syndrome 2: POLR1D
Cleft palate with ankyloglossia: TBX22
Cryptophthalmos syndrome: FRAS1, FREM2, GRIP1

Collection: ClinVar Gene-Phenotype Associations
